Organism: Homo sapiens
Source: Harmonizome dataset Pathway Commons Protein-Protein Interactions
Set type: interacting protein
Association: protein-protein associations from low-throughput or high-throughput protein-protein interaction data
Measurement: association by data aggregation

Genes (9):
HOXB8, AGTRAP, TLX1, ZNHIT3, RABAC1, MEIS2, HOXA9, MEIS1, PKNOX1

Gene set: PBX3
pre-B-cell leukemia homeobox 3.  (NCBI Entrez Gene Database, 5090)
Link: http://www.ncbi.nlm.nih.gov/gene/5090
